Organism: Schizosaccharomyces pombe
Source: PomBase single-locus phenotype annotations

Genes whose perturbation gives this phenotype (4):
- byr4 (two-component GAP Byr4): byr4delta (deletion, microscopy) PMID:24838944
- cdc25 (protein tyrosine phosphatase Cdc25): cdc25+ (wild_type, Overexpression, microscopy) PMID:22438582
- cut12 (protein Cut12): cut12-hrs1 (fusion_or_chimera, Not assayed or wild type, microscopy) PMID:22438582; pcp1-hrs1 (fusion_or_chimera, Not assayed or wild type, microscopy) PMID:22438582
- plo1 (Polo kinase Plo1): plo1-sid4C (fusion_or_chimera, Overexpression, microscopy) PMID:22438582

Phenotype: premature protein localization to meiotic spindle pole body during prophase I
A cell phenotype in which the localization of a protein to the meiotic spindle pole body is begins earlier than normal during prophase of the first meiotic nuclear division.
Identifier: FYPO:0007256
Synonyms: advanced protein localization to meiotic spindle pole body during prophase I; premature protein localisation to meiotic spindle pole body during prophase I; premature protein localization to meiotic SPB during prophase I; premature protein localization to meiotic spindle pole body during prophase of first meiotic nuclear division; premature protein localization to spindle pole body during meiotic prophase I
Parent terms: is a abnormal protein localization to meiotic spindle pole body
